# ZNF77 (zinc finger protein 77)

Organism: Homo sapiens
Source: ChEA3 tissue library, lymphatic
Content: genes co-expressed with the factor in samples of this tissue

Co-expressed genes (300):
TRMT10A, RP11-463D19.2, PHOSPHO2, GOLGA8S, RPUSD2, CTD-2583A14.10, FAM209A, JKAMP, GAPDHP1, RP11-340I6.6, AC008268.2, UFSP1, RP5-994D16.12, MBOAT4, ZNF324, RP5-1028K7.3, CTD-2192J16.24, HNRNPA1P12, CIMAP1A, BNIP3P1, CTB-52I2.4, U91328.2, RP11-466F5.9, RP11-435F17.1, PCARE,
SPATA24, NRADDP, RP11-196G11.1, VPS26C, CXorf58, RP5-935K16.2, RNF5P1, RP11-729L2.2, CDNF, PMS2P11, ASZ1, TEFM, FBXW4P1, TRAF6P1, PTGES3P3, RP11-51L5.7, RP11-347H15.2, AC020983.5, HSFX1, CNN3P1, AC012066.1, RP3-514P16.1, RP11-428G5.4, RPS7P14, NBPF17P,
NCAPD2P1, SLC25A6P6, ZNF736P8Y, XXBAC-B562F10.12, RP11-215G15.4, PIPSL, RP11-510I21.1, IGHV3OR16-12, AC007041.2, IGHV3-52, AC019070.1, RP4-791C19.1, DMRTC1, PABPC1P10, AP000721.4, ABHD5, SLC25A41, RP11-314A15.2, RPL12P8, AC016716.1, MUC20P1, CDC20P1, EIF2S3B, RP11-134E15.2, NUP35,
CH507-42P11.1, EDEM2, CHRNE, DDX10P2, UBE2L5, EFCAB10, TMPRSS12, METTL18, TAS2R64P, RP11-791G16.2, SPHK2, RP1-303A1.1, ZNF564, JMJD7, FAM185A, RP11-574F21.3, IDE, ZNF101P2, KCNJ14, SERBP1P5, JPH4, ACD, INTS5, MSNP1, GPATCH1,
PIK3R4, RNF39, TFIP11, CDK7, RP11-288E14.2, NPR2, AC018755.16, CTB-134H23.2, GPX1P1, THAP1, NRL, SLC35E2A, FUNDC1, RPS10P3, KCNJ5-AS1, MRPL37, GAPDHP68, AMIGO3, BECN1, INSYN2B, KATNB1, MTCO3P22, KRABD2, SPRTN, KBTBD4,
PEX3, AARS2, RP11-1348G14.1, ETHE1, RPS11P6, LTB4R2, GON7, GTF2H4, RHCE, CALML4, KRT42P, RP11-680E19.1, GRAMD4P3, FAM27E3, LRRC4, TLCD5, GPHRA, HTR7P1, C4orf46, CCDC81, SDHAF1, SLC16A5, CTD-2651B20.5, RP11-210K20.6, ARMC3,
FXYD7, STYX, RPL21P122, PMS1, ZNF689, CNEP1R1, SPRY3, RP5-994D16.11, TRAPPC6B, FBXO4, ZSCAN31, UGT2A1, ZNF229, CDC23, ALG1, C14orf119, PDF, DMRTC1B, FAM86B1, SLF1, COMMD9, RRS1, SNAP47, CHMP4C, HSPE1-MOB4,
SDHAF3, DPP9, CA14, RP11-231C18.3, HENMT1, RPL23AP82, ELL, ZNF625, MIA2, TMED10P1, SAR1A, CCDC38, ALG6, SEPSECS, ELP6, BBC3, ZFYVE1, AFG1L, TCAIM, MECR, NLRX1, GPHRB, CEP162, GABPA, ATG5,
MFSD8, DCTD, TAF1B, SRP68, IL5RA, DCAF1, HMGN2P15, VPS25, IMMT, RP11-686D22.3, C1orf56, RFC5, AP3B2, ABHD3, DNAAF5, LARS2, IGHV3-72, ANKRD13C, SUMF1, NPRL2, CSTF2T, LURAP1, SLC22A23, STMND1, HSPA1L,
DPH6, GORAB, TFB1M, COQ5, AZI2, DNAAF6, FOXH1, ATP23, IFTAP, YWHAZP3, BNIP2, LRFN4, TVP23C-CDRT4, IGHV4-28, MRPS12, KLHL3, TSSC4, TMEM230, CILK1, HYAL3, COMMD3, PRG3, MAP1LC3BP1, ASF1A, ZNF41,
GNPDA1, GPR180, AP2B1, MTND4P12, RP11-47G11.2, COMMD10, MYL12BP1, ARL6, ETV2, SPATA20P1, TMEM106C, PHTF1, RP11-686D22.7, PCTP, EXTL1, LRPAP1, ACTBP14, EFCC1, CLP1, ZNF823, FBXO45, AP002962.1, GAPDHP61, RIMKLA, C1orf174,
RNASEH2A, TYW2, RP11-974F13.5, MRI1, NAA20, SEC22C, CPLANE2, AC009060.2, IARS2, FOCAD, SLC38A7, CEP19, KARS1, LANCL3, GLO1, RP5-828K20.1, PPP1R42, ALG5, HSDL1, ZNF473, PROCA1, TMEM218, CDC42EP5, OGFOD3, RP1-232L22__B.1
